Organism: Mus musculus
Source: MSigDB 2026.2.Mm, Mammalian Phenotype Ontology

Members (6):
Abi1 Dad1 Fktn Htt Slc31a1 Smad4

Set: MP_ABNORMAL_REICHERT_S_MEMBRANE_THICKNESS
anomaly in the width of the extraembryonic basement membrane that forms on the inner surface of the trophectoderm during placenta morphogenesis and is secreted by the distal parietal endoderm
Exact source: MP:0012094
